Organism: Xenopus tropicalis
Source: Alliance of Genome Resources disease annotations
Evidence codes: IEA electronic annotation

Associated genes (1):
- chrna4 (cholinergic receptor, nicotinic alpha 4): implicated via orthology, IEA based on CHRNA4 (Hsa); IEA based on Chrna4 (Mmu)

Disease: autosomal dominant nocturnal frontal lobe epilepsy 1
An autosomal dominant nocturnal frontal lobe epilepsy that has material basis in heterozygous mutation in the CHRNA4 gene on chromosome 20q13.
Identifier: DOID:0060682
Synonyms: ENFL1; epilepsy, nocturnal frontal lobe, 1; epilepsy, nocturnal frontal lobe, type 1
Parent terms: is a autosomal dominant nocturnal frontal lobe epilepsy
